# bullous pemphigoid

Organism: Danio rerio
Source: Alliance of Genome Resources disease annotations
Evidence codes: IEA electronic annotation

A pemphigoid that is characterized by large blisters.

Associated genes (6):
- col17a1a (collagen, type XVII, alpha 1a): implicated via orthology, IEA based on Col17a1 (Mmu)
- col17a1b (collagen, type XVII, alpha 1b): implicated via orthology, IEA based on Col17a1 (Mmu)
- f2 (coagulation factor II, thrombin): marker via orthology, IEA based on F2 (Hsa)
- icam3 (intercellular adhesion molecule 3): marker via orthology, IEA based on ICAM1 (Hsa)
- vegfaa (vascular endothelial growth factor Aa): marker via orthology, IEA based on VEGFA (Hsa)
- vegfab (vascular endothelial growth factor Ab): marker via orthology, IEA based on VEGFA (Hsa)

Identifier: DOID:8506
Synonyms: autoimmune bullous skin disease
Parent terms: is a pemphigoid
